PTPN1 messenger RNA (PTPN1 mRNA)
Therapeutic Target Database, successful target

Gene: PTPN1
Synonyms: Tyrosine-protein phosphatase non-receptor type 1 (mRNA); PTP-1B (mRNA)
Class: mRNA target
EC number: EC 3.1.3.48
Function: Mediates dephosphorylation of EIF2AK3/PERK; inactivating the protein kinase activity of EIF2AK3/PERK. May play an important role in CKII- and p60c-src-induced signal transduction cascades. May regulate the EFNA5-EPHA3 signaling pathway which modulates cell reorganization and cell-cell repulsion. May also regulate the hepatocyte growth factor receptor signaling pathway through dephosphorylation of MET. Tyrosine-protein phosphatase which acts as a regulator of endoplasmic reticulum unfolded protein response.

Drugs by highest clinical status
Approved: Hydrogen peroxide (inhibitor); TRYPAN BLUE (inhibitor)
Phase 2: ISIS 113715; ISIS-PTP1Brx (modulator); URSOLIC ACID (inhibitor)
Terminated: ERTIPROTAFIB (inhibitor)
Investigative: 1,2,3,4,6-penta-O-galloyl-D-glucopyranose (inhibitor); Erybreadin C (inhibitor); Abyssinone-IV (inhibitor); Abyssinin II (inhibitor); 3beta-hydroxyolean-12-en-27-oic acid (inhibitor); MASLINIC ACID (inhibitor); Mulberrofuran D (inhibitor); Sanggenon G (inhibitor); FORMYLCHROMONE (inhibitor); Isoxazolecarboxylic acid (inhibitor); OHIOENSIN A (inhibitor); Rotungenic acid (inhibitor); 1-Iodyl-4-nitro-benzene (inhibitor); Sp7343-Sp7964 (inhibitor); Oxalylaminobenzoic acid (inhibitor); 3alpha,24-dihydroxyolean-12-en-27-oic acid (inhibitor); 1-Iodyl-3-nitro-benzene (inhibitor); 3-(4,5-Bis-biphenyl-4-yl-1H-imidazol-2-yl)-phenol (inhibitor); ISIS 107792; Abyssinoflavanone VI (inhibitor); CAULERPIN (inhibitor); 3beta,6beta-dihydroxyolean-12-en-27-oic acid (inhibitor); Iodyl-benzene (inhibitor); 1,2,5-THIADIAZOLIDIN-3-ONE-1,1-DIOXIDE (inhibitor); 3-(Oxalyl-Amino)-Naphthalene-2-Carboxylic Acid (inhibitor); USIMINE A (inhibitor); 18alpha-Glycyrrhetic acid (inhibitor); PARA-(BENZOYL)-PHENYLALANINE (inhibitor); RK-682 (inhibitor); ISOTHIAZOLIDINONE ANALOG (inhibitor); LICOAGROCHACONE A (inhibitor); 3-oxoolean-12-en-27-oic acid (inhibitor); Ohioensin F (inhibitor); Kuwanon V (inhibitor); Spathodic acid (inhibitor); SIGMOIDIN B (inhibitor); USNIC ACID (inhibitor); UVAOL (inhibitor); LICOAGROCHALCONE A (inhibitor); Kuwanon R (inhibitor); BURTTINONE (inhibitor); Isochroman mono-carboxylic acid (inhibitor); 4'-(2-butylbenzofuran-3-yl)biphenyl-4-ol (inhibitor); Kuwanon L (inhibitor); ISIS 107772; 24-hydroxyursolic acid (inhibitor); Kuwanon J (inhibitor); 5-deoxyabyssinin II (inhibitor); 6-(Oxalyl-Amino)-1h-Indole-5-Carboxylic Acid (inhibitor); Methyl3beta-hydroxyolean-12-en-27-oate (inhibitor); ALBAFURAN A (inhibitor); 4-Iodyl-benzoic acid (inhibitor); Mulberrofuran W (inhibitor); 3beta-hydroxyurs-12-en-27-oic acid (inhibitor); Methyl 3beta-hydroxyolean-12-en-28-oate (inhibitor); KR61639 (inhibitor); CHROMOTROPATE (inhibitor); ERYTHRIBYSSIN A (inhibitor); 19alpha,24-dihydroxyurs-12-en-3-on-28-oic acid (inhibitor); SIGMOIDIN A (inhibitor)
Investigative: ISIS 107791; 3beta-acetoxyolean-12-en-27-oic acid (inhibitor); Abyssinin I (inhibitor); Sanggenon C (inhibitor); PHELLIGRIDIN I (inhibitor); Sigmoidin F (inhibitor); Augustic acid (inhibitor); [[4-(Aminomethyl)Phenyl]Amino]Oxo-Acetic Acid, (inhibitor); 16-alphaH,17-isovaleryloxy-ent-kauran-19-oic acid (inhibitor); 1-METHYL-3-PHENYL-1H-PYRAZOL-5-YLSULFAMIC ACID (inhibitor); 3,9-Dihydroxy-4-prenyl-[6aR,11aR]pterocarpan (inhibitor); ISIS 107773; Erybreadin D (inhibitor); ISIS 107774; 4'-((2-butylbenzofuran-3-yl)methyl)biphenyl-4-ol (inhibitor); FOLITENOL (inhibitor); 3-epi-masilinic acid (inhibitor); Abyssinone-VI-4-O-methyl ether (inhibitor); ISIS 107776; ISIS 107775; Abyssinoflavanone VII (inhibitor); 3-Iodyl-benzoic acid (inhibitor); Ohioensin C (inhibitor); Mulberrofuran C (inhibitor); 18beta-Glycyrrhetic acid (inhibitor); PNU177836 (inhibitor); Novo Nordisk a/S Compound (inhibitor); 2-(Oxalyl-Amino)-Benzoic Acid (inhibitor); Pomolic acid (inhibitor); Ohioensin G (inhibitor); Erybreadin b (inhibitor); NEORAUTENOL (inhibitor); Oleanonic acid (inhibitor); Erysubin E (inhibitor); DYSIDINE (inhibitor); 3-isopropyl-4-(phenylthio)naphthalene-1,2-dione (inhibitor); 4-(p-toluidino)-3-isopropylnaphthalene-1,2-dione (inhibitor); OLEANOLIC_ACID (inhibitor); Cysteinesulfonic Acid (inhibitor); Cysteine Sulfenic Acid (inhibitor); 1,2-NAPHTHOQUINONE (inhibitor); Double Oxidized Cysteine (inhibitor); 2-Methyl-2,4-Pentanediol (inhibitor); B-Octylglucoside (inhibitor); Acetate Ion (inhibitor)
